Organism: Canis lupus familiaris
Source: Gene Ontology annotations
Aspect: biological process
Evidence codes: IBA biological aspect of ancestor; IEA electronic annotation

Genes annotated directly (1):
- B3GALT6 (beta-1,3-galactosyltransferase 6): involved in, IBA; IEA

Genes annotated directly: involved in, IEA (10):
HEXA B3GAT3 LOC489516 HS3ST3A1 TGDS PXYLP1 EXT1 B4GALT7 UGDH HS3ST1

Further genes annotated to more specific terms (5):
ABCC5 HAS1 HAS2 HAS3 IL1B

GO term: glycosaminoglycan biosynthetic process
The chemical reactions and pathways resulting in the formation of glycosaminoglycans, any one of a group of linear polysaccharides composed of repeating disaccharide units.
Identifier: GO:0006024
Synonyms: glycosaminoglycan anabolism; glycosaminoglycan biosynthesis; glycosaminoglycan formation; glycosaminoglycan synthesis
Parent terms: is a aminoglycan biosynthetic process; is a glycosaminoglycan metabolic process
Child terms with annotated genes: hyaluronan biosynthetic process (5)
